Organism: Homo sapiens
Source: GenCC gene-disease validity submissions

Genes (1):
- MAB21L1 (mab-21 like 1): limited (autosomal recessive, Ambry Genetics); strong (autosomal recessive, ClinGen) PMID:10349626 PMID:12642482; strong (autosomal recessive, Labcorp Genetics (formerly Invitae)) PMID:12642482 PMID:27103078; strong (autosomal recessive, PanelApp Australia) PMID:30487245; 1 more

Disease: cerebellar, ocular, craniofacial, and genital syndrome
Identifier: MONDO:0032774
